cellular response to chromate
Rattus norvegicus, Gene Ontology annotations

Any process that results in a change in state or activity of a cell (in terms of movement, secretion, enzyme production, gene expression, etc.) as a result of a chromate stimulus.

Identifier: GO:0071247
Parent terms: is a response to chromate; is a cellular response to oxygen-containing compound
Aspect: biological process
Evidence codes: IEP expression pattern; ISO sequence orthology

Genes annotated directly (2):
- Bad (BCL2-associated agonist of cell death): involved in, IEP PMID:21262251
- Mt1a (metallothionein 1a): acts upstream of or within, ISO
